# KLF15 (KLF transcription factor 15) (part 1 of 5)

Organism: Homo sapiens
Source: UniBind robust binding sites
Method: ChIP-seq peaks with a well-placed motif match, within 1000 bases of a transcription start site; from most of the collection's experiments

Genes with a site, most supported first (13365):
MTCO3P12, MTATP8P1, MTATP6P1, LINC01409, ENSG00000291215, ENSG00000225880, LINC01128, ENSG00000230021, SAMD11, NOC2L, KLHL17, PLEKHN1, AL645608.7, AGRN, LOC100288175, C1orf159, LINC01342, SDF4, B3GALT6, UBE2J2, ACAP3, PUSL1, AL139287.1, INTS11, CPTP,
MXRA8, CCNL2, MRPL20-AS1, ANKRD65, ATAD3B, ATAD3A, MIB2, AL691432.2, NADK, GNB1, GNB1-DT, TMEM52, PRKCZ, PRKCZ-DT, FAAP20, AL590822.1, LOC124903824, MORN1, RER1, PEX10, PLCH2, AL139246.1, AL139246.4, TNFRSF14, ENSG00000238164,
PRXL2B, MMEL1, MMEL1-AS1, TTC34, ARHGEF16, MEGF6, TPRG1L, AL513320.1, TP73, GFOD3P, SMIM1, LRRC47, C1orf174, LINC01134, KCNAB2, NPHP4, RPL22, RNF207, ENSG00000226944, ICMT, ICMT-DT, GPR153, ACOT7, HES2, PLEKHG5,
NOL9, TAS1R1, ZBTB48, KLHL21, PHF13, THAP3, CAMTA1, ENSG00000237436, VAMP3, PER3, ENSG00000270330, ERRFI1, ENSG00000238290, ENSG00000288816, RERE, ENO1, ENO1-AS1, GPR157, H6PD, SPSB1, LINC02606, SLC25A33, TMEM201, PIK3CD-AS2, CLSTN1,
CTNNBIP1, LZIC, NMNAT1, AL357140.2, RBP7, UBE4B, KIF1B, PGD, CENPS, CENPS-CORT, AL139424.1, PEX14, CASZ1, TARDBP, SRM, EXOSC10, ENSG00000230337, UBIAD1, DISP3, FBXO2, FBXO44, FBXO6, MAD2L2, DRAXIN, AGTRAP,
MTHFR, CLCN6, RNU5E-1, AL021155.5, KIAA2013, PLOD1, MFN2, AL096840.2, MIIP, TNFRSF1B, MIR7846, DHRS3, ENSG00000288927, KAZN, TMEM51, TMEM51-AS1, FHAD1, EFHD2, LOC124903852, CASP9, DDI2, SLC25A34, ENSG00000237938, TMEM82, FBLIM1,
ZBTB17, CLCNKB, FAM131C, ENSG00000291077, CPLANE2, FBXO42, SZRD1, CROCCP3, LINC01783, RNU1-6P, NBPF1, ENSG00000186301, CROCCP2, BX284668.6, ENSG00000290122, CROCC, ENSG00000286898, SDHB, PADI2, RCC2, ENSG00000290096, ARHGEF10L, ALDH4A1, IFFO2, UBR4,
EMC1-AS1, MRTO4, EMC1, SLC66A1, AKR7A2, CAPZB, TMCO4, CAMK2N1, ENSG00000289402, CDA, PINK1, MIR6084, DDOST, KIF17, SH2D5, AL663074.1, HP1BP3, ECE1, RAP1GAP, USP48, HSPG2, LINC00339, LINC01635, ENSG00000289694, CDC42,
ENSG00000285752, WNT4, ENSG00000285873, ENSG00000279625, ZBTB40, EPHB2, KDM1A, TEX46, LUZP1, ENSG00000289014, HTR1D, HNRNPR, ZNF436, ZNF436-AS1, ASAP3, ID3, ELOA, LYPLA2, GALE, HMGCL, FUCA1, PNRC2, SRSF10, MYOM3, IFNLR1,
GRHL3, STPG1, RCAN3, RPL26P8, SRRM1, AL445648.1, CLIC4, RUNX3, SYF2, AL031432.4, ENSG00000284657, RSRP1, AL031432.3, TMEM50A, RHCE, MACO1, LDLRAP1, MAN1C1, MTFR1L, AL020996.1, AUNIP, AL033528.2, PAQR7, STMN1, MIR3917,
PAFAH2, PDIK1L, CEP85, SH3BGRL3, UBXN11, CD52, DHDDS, HMGN2, RPS6KA1, ENSG00000289452, ARID1A, PIGV, ZDHHC18, SFN, TENT5B, WDTC1, ENSG00000224311, TMEM222, CD164L2, WASF2, LOC105376892, AHDC1, FAM76A, AL020997.5, STX12,
AL020997.2, PPP1R8, ENSG00000286433, RPA2, XKR8, AL512288.1, EYA3, AL353622.2, SESN2, PHACTR4, RCC1, SNHG3, TRNAU1AP, SNHG12, SNORA16A, TAF12, AL360012.1, RNU11, GMEB1, YTHDF2, EPB41, TMEM200B, SRSF4, MECR, MATN1-AS1,
AL137857.1, NKAIN1, SNRNP40, ZCCHC17, FABP3, TINAGL1, ENSG00000229167, HCRTR1, PEF1, ENSG00000235790, AC114488.3, SPOCD1, PTP4A2, LOC128031832, KHDRBS1, TMEM39B, AL445248.1, TXLNA, EIF3I, TMEM234, ENSG00000290045, LCK, HDAC1, MARCKSL1, AL109945.1,
BSDC1, ENSG00000254553, ZBTB8B, ZBTB8A, RBBP4, TSLIG1, SYNC, NHSL3, S100PBP, YARS1, HPCA, RNF19B, ENSG00000278966, AK2, TRIM62, A3GALT2, PHC2, ENSG00000233246, ZSCAN20, SMIM12, DLGAP3, ZMYM6, ZMYM1, ENSG00000271741, SFPQ,
ZMYM4, NCDN, KIAA0319L, CLSPN, AGO4, AGO1, AGO3, AL139286.2, ADPRS, TRAPPC3, MAP7D1, THRAP3, MNMIP1, EVA1B, STK40, OSCP1, MRPS15, AL596257.1, GRIK3, ZC3H12A, LITATS1, MIR6732, MEAF6, SNIP1, GNL2,
AL513220.1, RSPO1, CDCA8, EPHA10, MANEAL, YRDC, C1orf122, MTF1, INPP5B, Metazoa_SRP, SF3A3, FHL3, POU3F1, MIR3659HG, MIR3659, AL354702.2, RRAGC, RRAGC-DT, MYCBP, ENSG00000273637, AKIRIN1, MACF1, BMP8A, PPIEL, PABPC4,
HEYL, NT5C1A, BMP8B, LOC101929536, LOC130932201, MYCL, MFSD2A, CAP1, PPT1, ZMPSTE24, ENSG00000259943, SMAP2, ZFP69, RIMS3, NFYC, ENSG00000272145, KCNQ4, CITED4, CTPS1, SCMH1, SCMH1-DT, AC093151.8, ENSG00000204060, HIVEP3, ENSG00000287587,
FOXJ3, RIMKLA, ZMYND12, PPCS, CCDC30, PPIH, P3H1, C1orf50, ENSG00000283580, ERMAP, SVBP, ZNF691, ZNF691-DT, ENSG00000288955, SLC2A1, SLC2A1-DT, EBNA1BP2, CFAP57, MIR6733, AL139289.3, CDC20, CDC20-DT, ELOVL1, ENSG00000288772, MED8,
SZT2, HYI, HYI-AS1, PTPRF, KDM4A, ENSG00000284989, ST3GAL3, ENSG00000236200, ARTN, IPO13, ENSG00000288573, DPH2, CCDC24, SLC6A9, LOC107984948, DMAP1, ERI3, RNF220, TMEM53, ARMH1, KIF2C, RPS8, SNORD46, AL592166.1, SNORD55,
PLK3, DYNLT4, ENSG00000290041, PTCH2, ENSG00000226499, EIF2B3, UROD, HECTD3, ZSWIM5, LINC01144, TOE1, MUTYH, TESK2, ENSG00000288208, MMACHC, CCDC163, PRDX1, AKR1A1, NASP, ENSG00000289407, GPBP1L1, KLHL27, MAST2, PIK3R3, POMGNT1,
LURAP1, RAD54L, LRRC41, UQCRH, NSUN4, FAAH, ENSG00000291138, DMBX1, MKNK1, MOB3C, ATPAF1, EFCAB14, CYP4X1, LINC00853, ENSG00000225506, STIL, CMPK1, FOXD2, TRABD2B, SPATA6, DMRTA2, AL049637.2, CDKN2C, FAF1, ENSG00000290102,
RNF11, TTC39A, TTC39A-AS1, EPS15, EPS15-AS1, OSBPL9, NRDC, BTF3L4, CC2D1B, ORC1, PRPF38A, TUT4, COA7, ZYG11B, ZYG11A, SCP2, CPT2, CZIB, CZIB-DT, MAGOH, MAGOH-DT, LRP8, ENSG00000225675, GLIS1, YIPF1,
IFT25, LRRC42, TCEANC2, TMEM59, MIR4781, MRPL37, CYB5R5, SSBP3, ENSG00000287582, TTC4, PARS2, DHCR24, AC096536.2, BSND, USP24, PRKAA2, DAB1, MYSM1, JUN, LOC101926907, ENSG00000290013, LINC02777, ENSG00000237352, FGGY, HSD52,
HOOK1, CYP2J2, C1orf87, NFIA, TM2D1, PATJ, ENSG00000271200, USP1, DOCK7, DOCK7-DT, ATG4C, AL162400.1, LINC00466, FOXD3, FOXD3-AS1, ALG6, PGM1, ROR1, CACHD1, RAVER2, JAK1, AK4, DNAJC6, ENSG00000290094, LEPR,
LEPROT, DNAI4, MIER1, ENSG00000289394, SLC35D1, SERBP1, GADD45A, GNG12, LRRC7, SRSF11, AL353771.1, CTH, PTGER3, ENSG00000235079, ZRANB2, ZRANB2-DT, NEGR1, AL513166.1, LRRIQ3, FPGT, FPGT-TNNI3K, CRYZ, TYW3, ACADM, ENSG00000230863,
PIGK, ENSG00000289212, ZZZ3, USP33, MIGA1, RNA5SP21, FUBP1, ADGRL2, TTLL7, PRKACB, ENSG00000271576, SPATA1, GNG5, CTBS, ENSG00000284882, SSX2IP, LPAR3, MCOLN2, SYDE2, C1orf52, BCL10, ENSG00000223653, DDAH1, AC092807.3, ZNHIT6,
ODF2L, SH3GLB1, CLCA4-AS1, HS2ST1, SELENOF, LMO4, PKN2, PKN2-AS1, KYAT3, RBMXL1, LRRC8B, AL596214.1, LRRC8C, LRRC8C-DT, ENSG00000271949, LRRC8D, ENSG00000272931, ZNF326, ENSG00000228175, ENSG00000225446, LINC02609, ZNF644, HFM1, CDC7, TGFBR3,
BTBD8, GFI1, EVI5, RPL5, DIPK1A, ENSG00000289544, TMED5, CCDC18, DR1, ENSG00000223745, FNBP1L, BCAR3, MIR760, AL049796.1, GCLM, ARHGAP29, ARHGAP29-AS1, ABCD3, AC118469.2, F3, ENSG00000288736, SLC44A3, SLC44A3-AS1, CNN3, ENSG00000235501,
ALG14, RWDD3, RWDD3-DT, PTBP2, DPYD, SNX7, ENSG00000280040, AGL, SLC35A3, AC118553.1, ENSG00000283761, SLC71A1, ENSG00000288826, DBT, ENSG00000230287, RTCA, ENSG00000224616, CDC14A, EXTL2, AC104506.1, SLC30A7, S1PR1, ENSG00000225938, SLC25A24, AL359258.2,
ENSG00000280186, EEIG2, PRPF38B, ENSG00000290126, STXBP3, GPSM2, CLCC1, WDR47, TAF13, TMEM167B, TMEM167B-DT, AL356488.2, SCARNA2, SARS1, PSRC1, SORT1, PSMA5, SYPL2, CYB561D1, GNAI3, ENSG00000290117, AMPD2, GSTM2, GSTM3, AHCYL1,
STRIP1, LOC105378895, SLC6A17, KCNC4, KCNC4-DT, RBM15, RBM15-AS1, SLC16A4, LAMTOR5, LAMTOR5-AS1, KCNA3, LRIF1, AL360270.3, CIMAP3, WDR77, ATP5PB, RAP1A, INKA2, INKA2-AS1, DDX20, LOC101928718, KCND3, LINC01750, CTTNBP2NL, WNT2B,
MOV10, RHOC, PPM1J, ENSG00000261595, SLC16A1, ENSG00000226419, LRIG2, LRIG2-DT, MAGI3, PHTF1, RSBN1, AL137856.1, DCLRE1B, AP4B1, HIPK1, HIPK1-AS1, OLFML3, SYT6, TRIM33, DENND2C, NRAS, CSDE1, TSPAN2, NGF, VANGL1,
SLC22A15, ATP1A1, CD58, IGSF3, PTGFRN, AL157904.1, TTF2, CD101-AS1, TRIM45, MAN1A2, TENT5C, TENT5C-DT, WDR3, GDAP2, AL359915.1, LINC01780, PHGDH, NOTCH2, RNVU1-4, SRGAP2C, RUMY2, EMBP1, AL592494.2, RNVU1-23, ENSG00000290735,
LINC01145, GPHRA, NBPF25P, POLR3C, RNF115, PIAS3, ANKRD35, PEX11B, GNRHR2, LIX1L-AS1, RBM8A, ENSG00000280778, ENSG00000289565, LIX1L, AC243547.2, NBPF12, RNVU1-8, PRKAB2, ENSG00000180867, AC242426.2, FMO5, BCL9, ACP6, GPHRB, NBPF11,
RNVU1-22, RNVU1-21, MIR5087, RNVU1-1, RNVU1-2, MIR6077, RNVU1-3, ENSG00000274020, ENSG00000280649, ENSG00000285062, PDE4DIP, ENSG00000286185, NOTCH2NLC, AC242842.1, ENSG00000284964, LINC00869, ENSG00000206828, LOC124904411, H2AC20, H2BC21, BOLA1, H2AC21, SF3B4, OTUD7B, VPS45,
ENSG00000285184, PLEKHO1, ANP32E, APH1A, C1orf54, CIART, ENSG00000289041, PRPF3, RPRD2, TARS2, ADAMTSL4, MIR4257, ENSG00000203804, ENSG00000289457, MCL1, LOC107985203, GOLPH3L, SETDB1, ANXA9, PRUNE1, MINDY1, BNIPL, CDC42SE1, MLLT11, GABPB2,
SEMA6C, ENSG00000289288, TIPE2, VPS72, ZNF687, ZNF687-AS1, POGZ, CGN, TUFT1, AL365436.2, SNX27, AL391335.1, CELF3, TDRKH, TDRKH-AS1, THEM4, S100A10, AL450992.1, S100A11, FLG, S100A6, S100A4, S100A2, CHTOP, ENSG00000271853,
AL162258.2, SNAPIN, ILF2, NPR1, INTS3, SLC27A3, GATAD2B, LOC101928059, CRTC2, SLC39A1, AL358472.4, RAB13, ENSG00000285641, TPM3, UBAP2L, LTAP1, HAX1, ATP8B2, UBE2Q1, ADAR, KCNN3, PMVK, AL451085.1, PBXIP1, PYGO2,
ENSG00000271380, SHC1, CKS1B, FLAD1, ZBTB7B, ENSG00000289103, ADAM15, EFNA4, EFNA4-EFNA3, EFNA3, EFNA1, SLC50A1, ENSG00000273088, MUC1, MTX1, GBA1, ENTREP3, SCAMP3, CLK2, HCN3, FDPS, RUSC1, RUSC1-AS1, ASH1L, MSTO1,
ASH1L-AS1, AL353807.2, DAP3, YY1AP1, ENSG00000203761, GON4L, SYT11, RIT1, RXFP4, ARHGEF2, ARHGEF2-AS2, LAMTOR2, UBQLN4, LMNA, SLC25A44, PMF1, PMF1-BGLAP, PAQR6, MIR9-1HG, MEF2D, IQGAP3, NAXE, BCAN, ENSG00000272068, NES,
CRABP2, METTL25B, ISG20L2, MRPL24, HDGF, PRCC, NTRK1, LRRC71, ARHGEF11, ETV3, KIRREL1, CD1D, ENSG00000227295, SNHG28, LOC124904434, TAGLN2, IGSF9, PIGM, KCNJ10, IGSF8, PEA15, PEX19, F11R, TSTD1, ENSG00000270149,
ENSG00000228917, PFDN2, NIT1, DEDD, USP21, AL590714.1, PPOX, ENSG00000290115, B4GALT3, NDUFS2, NR1I3, PCP4L1, SDHC, ENSG00000289141, DUSP12, NOS1AP, UAP1, ENSG00000259788, HSD17B7, NUF2, RGS5, LOC127814295, PBX1, MGST3, ALDH9A1,
ENSG00000215838, UCK2, TMCO1, LOC112268276, AL596087.3, FAM78B, POGK, TADA1, POU2F1, ENSG00000272205, CD247, AL359962.3, CREG1, MPZL1, Z99943.1, ENSG00000250762, MPC2, DCAF6, GPR161, TIPRL, SFT2D2, ATP1B1, BLZF1, NME7, SLC19A2,
Z99572.1, SELL, SCYL3, KIFAP3, NTMT2, GORAB, GORAB-AS1, PRRX1, FMO4, VAMP4, METTL13, SUCO, PRDX6, PRDX6-AS1, KLHL20, DARS2, CENPL, ZBTB37, GAS5, RC3H1, RC3H1-DT, RABGAP1L, RABGAP1L-DT, CACYBP, LOC105371622,
MRPS14, Y_RNA, KIAA0040, COP1, ENSG00000236021, RASAL2, RASAL2-AS1, C1orf220, RALGPS2, ENSG00000273062, ENSG00000289432, FAM20B, ABL2, SOAT1, TOR1AIP1, AL353708.3, LHX4, ENSG00000230124, XPR1, STX6, IER5, ENSG00000289589, GLUL, RGS16, LINC01686,
DHX9, ENSG00000287808, LAMC1, SMG7, SMG7-AS1, RGL1, ARPC5, C1orf21, C1orf21-DT, EDEM3, NIBAN1, RNF2, SWT1, TRMT1L, IVNS1ABP, TPR, ODR4, RO60, UCHL5, GLRX2, CDC73, ZBTB41, ENSG00000290127, DENND1B, NEK7,
LOC124900414, KIF14, DDX59, DDX59-AS1, CAMSAP2, KIF21B, AL358473.1, TMEM9, IGFN1, PHLDA3, CSRP1, CSRP1-AS1, NAV1, MIR5191, IPO9, IPO9-AS1, SHISA4, TIMM17A, RNPEP, ARL8A, LGR6, UBE2T, PPP1R12B, SYT2, KDM5B,
ENSG00000228288, AC098934.4, ACTG1P25, ENSG00000291234, RABIF, KLHL12, ADIPOR1, CYB5R1, PPFIA4, LINC01353, ENSG00000288925, PRELP, ATP2B4, ZC3H11A, ZBED6, SNRPE, LOC105371689, ETNK2, PLEKHA6, ENSG00000226330, PPP1R15B, ENSG00000288934, PIK3C2B, MDM4, DSTYK,
TMCC2, NUAK2, CDK18, SLC60A1, ELK4, SLC45A3, NUCKS1, RAB29, AC119673.1, SLC41A1, ENSG00000286619, RAB7B, RUMY1, SRGAP2, EIF2D, DYRK3, DYRK3-AS1, C1orf116, PFKFB2, YOD1, CD55, CD46, PLXNA2, G0S2, C1orf74,
IRF6, ENSG00000289700, SYT14, SERTAD4, ENSG00000203706, KCNH1, ENSG00000234233, RCOR3, LINC00467, ENSG00000287033, SLC30A1, LPGAT1, LPGAT1-AS1, DTL, INTS7, PPP2R5A, LINC02608, NENF, LOC105372906, AC092803.1, AC092803.4, ATF3, ENSG00000237980, BATF3, NSL1,
TATDN3, FLVCR1, FLVCR1-DT, ANGEL2, RPS6KC1, SMYD2, PTPN14, CENPF, RRP15, LYPLAL1, LYPLAL1-DT, SLC30A10, IARS2, RAB3GAP2, MARK1, C1orf115, MTARC2, MTARC1, ENSG00000286231, HLX, HLX-AS1, ENSG00000289142, DUSP10, HHIPL2, MIA3,
AIDA, BROX, TLR5, LOC124904522, SUSD4, TP53BP2, ENSG00000288999, SEPTIN7P13, ENSG00000291068, AC138393.3, DEGS1, CNIH4, CNIH3, CNIH3-AS2, DNAH14, LBR, ENAH, ENSG00000289602, SRP9, AL591895.1, TMEM63A, LEFTY1, PYCR2, ENSG00000255835, SDE2,
ENSG00000289341, H3-3A, ENSG00000272562, LINC01703, ACBD3, LIN9, PARP1, STUM, LOC124904530, PSEN2, ENSG00000288674, COQ8A, CDC42BPA, ZNF678, SNAP47, JMJD4, LOC105373289, WNT9A, ARF1, MRPL55, GUK1, GJC2, IBA57, OBSCN-AS1, LOC124904535,
TRIM11, AL139288.1, RNF187, ENSG00000279306, RNA5SP18, RHOU, RAB4A, RAB4A-AS1, CCSAP, RN7SKP276, NUP133, ENSG00000223635, ABCB10, URB2, TAF5L, GALNT2, PGBD5, LOC124904544, COG2, TTC13, ARV1, FAM89A, TRIM67, EGLN1, TSNAX,
TSNAX-DT, TSNAX-DISC1, ENSG00000287856, DISC1, SIPA1L2, NTPCR, PCNX2, ENSG00000251508, MAP3K21, SLC35F3, LOC124904553, COA6, COA6-AS1, ENSG00000289057, LINC01132, RBM34, ENSG00000289114, ARID4B, GGPS1, TBCE, LOC124904559, B3GALNT2, GNG4, LYST, NID1,
ERO1B, EDARADD, LGALS8, LGALS8-AS1, HEATR1, ACTN2, MTR, FMN2, RNU5F-8P, RGS7, LOC124904601, AL359764.2, OPN3, CHML, AL133390.1, EXO1, ENSG00000288723, PLD5, CEP170, SDCCAG8, AKT3, ZBTB18, ENSG00000289055, ADSS2, CATSPERE,
DESI2, COX20, BX323046.2, HNRNPU, BX323046.1, DRC8, ENSG00000272195, AHCTF1, PGBD2, ZMYND11, GTPBP4, AL359878.1, WDR37, IDI1, PFKP, PITRM1, NET1, TASOR2, GDI2, AL596094.1, FBH1, ANKRD16, PFKFB3, PFKFB3-AS1, SFMBT2,
KIN, ATP5F1C, TAF3, GATA3-AS1, GATA3, CELF2, USP6NL, USP6NL-AS1, ECHDC3, UPF2, DHTKD1, SEC61A2, CCDC3, OPTN, ENSG00000289266, MCM10, PHYH, SEPHS1, ENSG00000289585, ENSG00000235410, FAM107B, CDNF, HSPA14, MSANTD7, SUV39H2,
ENSG00000272853, MEIG1, ACBD7, NMT2, MINDY3, PTER, RSU1, LOC105376435, TRDMT1, VIM, HACD1, CACNB2, NSUN6, ARL5B, PLXDC2, LOC124902388, NEBL, ENSG00000231920, LINC02643, MIR1915, MIR1915HG, AL358780.1, MLLT10, DNAJC1, BMI1,
AL158211.3, PIP4K2A, MSRB2, ENSG00000286924, PTF1A, C10orf67, C10orf67-AS1, OTUD1, AL512603.2, ARHGAP21, PRTFDC1, AL512598.1, ENSG00000285859, ENKUR, THNSL1, GPR158, MYO3A, ENSG00000236894, PDSS1, SELENOOLP, ENSG00000279212, ABI1, MASTL, YME1L1, ACBD5,
RAB18, ODAD2, MPP7, ENSG00000282996, WAC, ENSG00000254635, RNU6-1067P, RNU6-908P, SVIL, JCAD, ENSG00000241621, MAP3K8, ENSG00000289874, ZNF438, AL359546.1, ZEB1, ZEB1-AS1, LOC124906892, ENSG00000289412, ARHGAP12, RPS4XP11, EPC1, ITGB1, ITGB1-DT, PARD3,
ENSG00000226386, CREM, AL392046.1, CCNY, ENSG00000271335, FZD8, ENSG00000288893, ZNF248, ENSG00000236514, ZNF25, ZNF25-DT, ZNF33A, ZNF33B, LOC105378268, ENSG00000259869, RET, CSGALNACT2, CSGALNACT2-DT, RASGEF1A, HNRNPF, ENSG00000230555, ZNF487, ZNF239, ZNF485, CAP1P2,
RASSF4, TMEM72-AS1, AL353801.3, ALOX5, MARCHF8, ZFAND4, WASHC2C, ENSG00000290460, NCOA4, ZNF488, AL591684.1, ENSG00000254929, ENSG00000226964, MAPK8, ARHGAP22, C10orf53, WASHC2A, WASHC2EP, SGMS1, ENSG00000226200, PRKG1, CSTF2T, DKK1, PRKG1-AS1, IPMK,
CISD1, UBE2D1, TFAM, BICC1, SLC16A9, CCDC6, CDK1, RHOBTB1, LOC107984236, LINC00845, TMEM26, TMEM26-AS1, ENSG00000289834, RTKN2, ZNF365, ENSG00000285837, LOC283045, NRBF2, JMJD1C, JMJD1C-AS1, AC022387.2, CTNNA3, AL133551.1, SIRT1, HERC4,
HNRNPH3, PBLD, RUFY2, SLC25A16, ENSG00000213025, STOX1, KIFBP, VPS26A, HK1, TACR2, TSPAN15, FAM241B, COL13A1, AIFM2, TYSND1, SAR1A, PPA1, EIF4EBP2, PALD1, SGPL1, ENSG00000289738, PCBD1, UNC5B, UNC5B-AS1, SLC29A3,
PSAP, ENSG00000289592, CHST3, ASCC1, ANAPC16, DDIT4, DDIT4-AS1, DNAJB12, MICU1, MCU, P4HA1, ECD, FAM149B1, DNAJC9, DNAJC9-AS1, MRPS16, ENSG00000227540, ANXA7, PPP3CB, PPP3CB-AS1, USP54, AC073389.1, BMS1P4-AGAP5, GLUD1P3, BMS1P4,
ENSG00000290737, POFUT4, ENSG00000279689, ZSWIM8, NDST2, ENSG00000272916, CAMK2G, PLAU, VCL, ADK, AP3M1, KAT6B, SAMD8, VDAC2, ZNF503, ZNF503-AS2, AC010997.3, ENSG00000272692, AC010997.5, ENSG00000225652, DLG5, ENSG00000233871, RPS24, ZMIZ1-AS1, PPIF,
ZCCHC24, AL512662.2, ENSG00000235924, TMEM254, ENSG00000230091, ANXA11, MAT1A, PRXL2A, TSPAN14, GHITM, CDHR1, CCSER2, AL844892.2, WAPL, WAPL-DT, ENSG00000271880, ENSG00000272734, AL136982.7, SHLD2, GLUD1, NUTM2A-AS1, LINC00863, MINPP1, MIR4678, ENSG00000286445,
AL138767.1, PAPSS2, ATAD1, CFL1P1, PTEN, KLLN, MLDHR, STAMBPL1, LIPA, PANK1, KIF20B, AL157400.3, PCGF5, FGFBP3, FGFBP3-AS1, HHEX, EXOC6, CEP55, FRA10AC1, NOC3L, PDLIM1, SORBS1, ALDH18A1, TCTN3, ENTPD1-AS1,
ZNF518A, AC021037.1, TM9SF3, PIK3AP1, LCOR, LOC112268065, ARHGAP19, ARHGAP19-SLIT1, FRAT1, FRAT2, ENSG00000225850, RRP12, AL355490.2, PGAM1, MMS19, UBTD1, HOGA1, ENSG00000249967, PI4K2A, AVPI1, MARVELD1, SFRP5, CRTAC1, R3HCC1L, PYROXD2,
HPS1, HPS1-AS1, ENSG00000289758, GOT1, GOT1-DT, SLC25A28, ENSG00000260475, COX15, CUTC, ENSG00000285932, DNMBP, ERLIN1, BLOC1S2, SCD, ENSG00000231188, OLMALINC, ENSG00000289301, HIF1AN, PAX2, SLF2, AL138762.1, SEMA4G, MRPL43, TWNK, LZTS2,
SFXN3, KAZALD1, KAZALD1-DT, BTRC, FBXW4, AC010789.2, OGA, KCNIP2-AS1, KCNIP2, ARMH3, HPS6, LDB1, NOLC1, GBF1, NFKB2, FBXL15, CUEDC2, C10orf95-AS1, SLC68A1, ACTR1A, SUFU, TRIM8, ARL3, SFXN2, ENSG00000166272,
CNNM2, LOC107984265, NT5C2, INA, PDCD11, ATP5MK, CALHM2, CALHM1, SH3PXD2A, STN1, SFR1, GSTO1, GSTO2, MIR4482, CFAP58, CFAP58-DT, ADD3, ADD3-AS1, MXI1, SMNDC1, LOC105378482, DUSP5, SMC3, RBM20, PDCD4,
ENSG00000203497, SHOC2, BBIP1, ADRA2A, GPAM, TCF7L2, ENSG00000233547, CASP7, NHLRC2, DCLRE1A, CCDC186, MIR2110, ABLIM1, ATRNL1, LOC107984273, HSPA12A, SHTN1, AC023283.1, EMX2, RAB11FIP2, CASC2, FAM204A, LINC00867, CACUL1, NANOS1,
LINC03036, EIF3A, ENSG00000289126, SFXN4, PRDX3, GRK5, ENSG00000228485, RGS10, BAG3, INPP5F, MCMBP, SEC23IP, PLPP4, FGFR2, NSMCE4A, AC063960.1, PLEKHA1, FAM24B, C10orf88B, IKZF5, ACADSB, HMX3, BUB3, CHST15, OAT,
LHPP, AL731577.2, ENSG00000289280, CTBP2, RPS27P18, EDRF1, EDRF1-DT, AL158835.2, FANK1, INSYN2A, MKI67, MGMT, EBF3, C10orf143, GLRX3, PPP2R2D, BNIP3, ENSG00000235010, STK32C, LRRC27, PWWP2B, AL451069.2, INPP5A, ADGRA1, KNDC1,
TUBGCP2, ZNF511, ZNF511-PRAP1, ECHS1, PAOX, ENSG00000254536, MTG1, BET1L, RIC8A, MIR6743, SIRT3, PSMD13, PGGHG, AC136475.3, B4GALNT4, PKP3, SIGIRR, PTDSS2, RNH1, LOC124906938, HRAS, RASSF7, LMNTD2, MIR210, MIR210HG,
PHRF1, AP006621.4, TALDO1, GATD1, GATD1-DT, CEND1, SLC25A22, PANO1, PIDD1, RPLP2, PNPLA2, CRACR2B, CD151, AP006621.1, CHID1, TOLLIP, TOLLIP-DT, BRSK2, DUSP8, KRTAP5-AS1, CTSD, AC068580.1, ENSG00000250644, IGF2, CD81,
CD81-AS1, TSSC4, KCNQ1, TRPM5, CDKN1C, SLC67A1, PHLDA2, NAP1L4, OSBPL5, ZNF195, FAM86GP, ART5, NUP98, PGAP2, RHOG, STIM1, STIM1-AS1, AC090587.2, MIR4687, RRM1, TRIM21, ENSG00000291144, TRIM5, FHIP1B, CNGA4,
CCKBR, SMPD1, TRIM3, RRP8, ILK, AC091564.2, TAF10, TPP1, AC091564.6, MRPL17, ZNF215, ZNF214, NLRP14, SYT9, PPFIBP2, SYT9-AS1, TRIM66, RPL27A, DENND2B, AKIP1, NRIP3, DENND5A, TMEM41B, ZNF143, ZNF143-AS1,
WEE1, ENSG00000289518, SBF2-AS1, LINC02709, SBF2, RNF141, IRAG1-AS1, CTR9, GALNT18, DKK3, MICAL2, TEAD1, RASSF10, ENSG00000254670, BMAL1, ENSG00000290083, BTBD10, AC021269.3, FAR1, RRAS2, COPB1, CYP2R1, PLEKHA7, RPS13, NUCB2,
NCR3LG1, AC124798.2, KCNJ11, KCNC1, SERGEF, HPS5, GTF2H1, LDHA, TSG101, ENSG00000289499, SPTY2D1, TMEM86A, ZDHHC13, E2F8, NAV2, ENSG00000270607, PRMT3, ENSG00000171714, FANCF, SVIP, AC006299.1, BDNF, KIF18A, METTL15, KCNA4,
ARL14EP, ARL14EP-DT, MPPED2, ELP4, IMMP1L, RCN1, WT1-AS, WT1, ENSG00000273677, ENSG00000278822, EIF3M, QSER1, TCP11L1, HIPK3, KIAA1549L, C11orf91, CD59, FBXO3, LINC02722, CAPRIN1, LOC101929918, ABTB2, CAT, PDHX, APIP,
SLC1A2, SLC1A2-AS2, PAMR1, LDLRAD3, PRR5L, RAG1, TRAF6, ENSG00000280331, API5, TTC17, AC087276.2, HSD17B12, ALKBH3, ENSG00000246250, ACCS, ALX4, CD82, TSPAN18, PRDM11, ENSG00000254427, CHST1, LOC100507384, SLC35C1, CRY2, MAPK8IP1,
PEX16, LARGE2, PHF21A, AC116021.1, ENSG00000289990, DGKZ, MDK, CHRM4, AMBRA1, ATG13, HARBI1, ZNF408, ARHGAP1, F2, CKAP5, LRP4-AS1, ARFGAP2, DDB2, NR1H3, ACP2, MADD, SLC39A13, SLC39A13-AS1, PSMC3, CELF1,
PTPMT1, KBTBD4, NDUFS3, MTCH2, FNBP4, NUP160, APLNR, CNOT12, AP000781.1, RTN4RL2, TIMM10, SERPING1, CLP1, MED19, TMX2, TMX2-CTNND1, SELENOH, ENSG00000254732, LPXN, ZFP91, ENSG00000255073, GLYATL1, GLYATL1-AS1, FAM111B, ENSG00000289635,
FAM111A, FAM111A-DT, LOC100422399, DTX4, OSBP, ENSG00000255139, PATL1, STX3, AP000640.1, MRPL16, CCDC86, AP000777.2, RNU6-933P, VPS37C, TKFC, DDB1, TMEM138, CYB561A3, CPSF7, SDHAF2, ENSG00000256591, SAXO4, LRRC10B, MIR4488, SYT7,
FADS2, FADS3, RAB3IL1, FTH1, ENSG00000279491, SCGB1D2, AHNAK, AP001363.2, EEF1G, ENSG00000289562, MTA2, ROM1, EML3, B3GAT3, GANAB, SNORA57, CSKMT, ENSG00000255432, C11orf98, LBHD1, UQCC3, UBXN1, HNRNPUL2, HNRNPUL2-BSCL2, ZBTB3,
POLR2G, TAF6L, AP001160.2, TMEM179B, AP001160.3, TMEM223, MIR6514, NXF1, STX5, STX5-DT, TEX54, WDR74, RNU2-2, SLC3A2, PLAAT3, RTN3, ZFTA, RCOR2, NAA40, COX8A, ENSG00000256100, OTUB1, MACROD1, STIP1, ENSG00000289486,
TRPT1, NUDT22, VEGFB, AP001453.1, FKBP2, LOC114841035, PPP1R14B, PPP1R14B-AS1, BAD, GPR137, ESRRA, PRDX5, TRMT112, MIR7155, RPS6KA4, LINC02724, NRXN2-AS1, RASGRP2, SF1, ENSG00000269038, MAP4K2, MEN1, EHD1, ATG2A, PPP2R5B,
GPHA2, BATF2, ARL2, ARL2-SNX15, SNX15, ENSG00000270775, SAC3D1, CDCA5, ZFPL1, TM7SF2, AP003068.1, ZNHIT2, AP003068.3, ENSG00000278952, SYVN1, CAPN1, CAPN1-AS1, CDC42EP2, LOC105369344, TIGD3, ENSG00000289231, SLC25A45, NEAT1, ENSG00000290057, ENSG00000289883,
MALAT1, AP000769.2, LTBP3, ZNRD2, ENSG00000260233, FAM89B, ENSG00000290026, KCNK7, MAP3K11, PCNX3, SIPA1, RELA, RELA-DT, KAT5, CFL1, MUS81, EFEMP2, FIBP, FOSL1, DRAP1, C11orf68, BANF1, EIF1AD, GAL3ST3, SF3B2,
PACS1, AP006287.2, KLC2, LOC124902694, RAB1B, ENSG00000254762, YIF1A, AP001107.3, ENSG00000289560, SLC29A2, PELI3, DPP3, ENSG00000255517, BBS1, RBM14, RBM14-RBM4, RBM4B, TOP6BL, SPTBN2, RCE1, LRFN4, MIR3163, PC, KDM2A, ANKRD13D,
SSH3, POLD4, AP003419.2, CLCF1, ENSG00000256514, RAD9A, PPP1CA, ENSG00000255949, CORO1B, TMEM134, AIP, PITPNM1, CDK2AP2, ENSG00000289343, CABP2, GSTP1, NDUFV1, NDUFV1-DT, ENSG00000231793, NUDT8, FAM86C2P, UNC93B1, ALDH3B1, NDUFS8, GLTC1,
TCIRG1, MIR6753, CHKA, ENSG00000255236, KMT5B, C11orf24, LOC105369363, PPP6R3, TESMIN, TPCN2, MYEOV, LTO1, FGF19, AP000879.2, PPFIA1, ENSG00000289074, CTTN, ENSG00000246889, DHCR7, DHCR7-DT, FAM86C1P, ENSG00000291186, RNF121, XNDC1N, XNDC1N-ZNF705EP-ALG1L9P,
NUMA1, LRRC51, LRTOMT, LAMTOR1, ANAPC15, PDE2A, PDE2A-AS1, ARAP1, STARD10, ATG16L2, ENSG00000285693, FCHSD2, P2RY2, LOC124902709, ARHGEF17, RELT, FAM168A, PLEKHB1, RAB6A, AP002770.1, PAAF1, COA4, UCP2, AP003717.4, C2CD3,
PPME1, P4HA3, P4HA3-AS1, PGM2L1, AP001085.1, MIR548AL, LIPT2, LIPT2-AS1, RNF169, SPCS2, XRRA1, NEU3, ENSG00000255136, TPBGL, ARRB1, GDPD5, DGAT2, DGAT2-DT, UVRAG, ENSG00000255507, WNT11, THAP12, GVQW3, LINC02757, LRRC32,
TSKU, TSKU-AS1, AP003119.3, ACER3, CAPN5, PAK1, AP003680.1, AQP11, RSF1, AAMDC, INTS4, USP35, KCTD21, GAB2, PRCP, DDIAS, RAB30, RAB30-DT, PCF11, CCDC90B, ENSG00000255234, DLG2, TMEM126B, TMEM126A, CREBZF,
SYTL2, PICALM, EED, ENSG00000288809, PRSS23, FZD4, FZD4-DT, TMEM135, SMCO4, TAF1D, BKGD, ENSG00000284057, MED17, PANX1, MRE11, ANKRD49, FUT4, AMOTL1, CWC15, KDM4D, ENDOD1, SESN3, ENSG00000245552, FAM76B, CEP57,
MTMR2, CCDC82, JRKL, CEP126, YAP1, YAP1-DT, BIRC3, TMEM123, TMEM123-DT, DYNC2H1, MSANTD4, AASDHPPT, KBTBD3, SLC35F2, RAB39A, CUL5, AP003307.1, ACAT1, AP002433.1, NPAT, ATM, C11orf65, POGLUT3, EXPH5, RDX,
FDX1, LAYN, SIK2, PPP2R1B, ALG9, DIXDC1, PTS, LINC02762, NCAM1, NCAM1-AS2, TTC12, TTC12-DT, DRD2, USP28, HTR3A, ZBTB16, ENSG00000289230, RBM7, C11orf71, ENSG00000255663, CADM1, AP003174.1, BUD13, BUD13-DT, ZPR1,
PAFAH1B2, ENSG00000254678, SIDT2, PCSK7, RNF214, CEP164, AP000892.1, FXYD6, FXYD6-FXYD2, IL10RA, SCN4B, MPZL2, ENSG00000280032, KMT2A, TMEM25, TTC36-AS1, PHLDB1, DDX6, AP004609.3, RN7SL688P, CENATAC, ENSG00000255121, RPS25, TRAPPC4, ENSG00000283704,
SLC37A4, HYOU1, HMBS, H2AX, DPAGT1, ENSG00000289124, C2CD2L, HINFP, CBL, MCAM, RNF26, USP2, USP2-AS1, LOC124902771, TRIM29, OAF, TLCD5, ARHGEF12, TBCEL, SC5D, ENSG00000271022, JHY, BSX, HSPA8, AP000926.2,
GRAMD1B, SCN3B, ZNF202, ENSG00000290080, VWA5A, SPA17, SIAE, ENSG00000255045, MSANTD2, MSANTD2-AS1, ROBO3, CCDC15, CCDC15-DT, EI24, STT3A, ENSG00000149557, CHEK1, ENSG00000288907, HYLS1, CDON, RPUSD4, SIRAL1, FOXRED1, SRPRA, TIRAP,
ST3GAL4, GSEC, ETS1, MIR6090, KCNJ5-AS1, ARHGAP32, APLP2, ZBTB44-DT, ZBTB44, ADAMTS15, NTM, IGSF9B, AP000911.1, VPS26B, NCAPD3, ACAD8, THYN1, B3GAT1, B3GAT1-DT, SLC6A12-AS1, KDM5A, CCDC77, B4GALNT3, WNK1, RAD52,
ERC1, AC004803.1, FBXL14, CACNA2D4, AC005342.2, LINC00940, DCP1B, AC005342.1, ENSG00000151067, FKBP4, ENSG00000256030, ITFG2-AS1, FOXM1, RHNO1, TULP3, TEAD4, AC125807.2, TSPAN9, ENSG00000291189, PRMT8, CRACR2A, ENSG00000283138, PARP11, CCND2, ENSG00000285901,
TIGAR, DYRK4, KCNA6, AC006063.4, NTF3, ANO2, CD9, PLEKHG6, TNFRSF1A, SCNN1A, VAMP1, NCAPD2, MRPL51, GAPDH, ENSG00000255966, IFFO1, CHD4, ENSG00000285238, LPAR5, ING4, AC125494.1, ZNF384, ENSG00000289303, COPS7A, ENSG00000288814,
MLF2, PTMS, LAG3, RN7SL380P, GPR162, P3H3, LRRC23, ENSG00000111671, RPL13P5, ENO2, C12orf57, RNU7-1, U47924.2, PTPN6, EMG1, PHB2, ENSG00000290146, LPCAT3, CLSTN3, AC018653.3, PEX5, AC018653.1, FOXJ2, NECAP1, ENSG00000279865
